Gene list: Hepatocarcinogenesis
Species: Homo sapiens
Database: Enrichr library DisGeNET
Set type: genes associated with a disease
Resource: https://www.disgenet.org

Genes (526):
PTTG1, PITX1, DLK1, GAS5, UGT1A, KDM4B, STARD13, SOCS1, CREBBP, AKR1B10, MIR96, CPS1, AURKA, SSRP1, AR, MIR181D, GTF2H4, CAV1, MIR203A, MTAP, FSD1L, PIK3CA, NFE2L2, RSF1, EGR1,
FOXM1, MIR224, COL18A1, RPIA, PPARA, SRRM2, WWOX, HIF1A, SMARCA1, TRIM24, TLR4, MIR371A, BMI1, MACROH2A1, IMMP2L, ERBB2, HBEGF, POLR1H, IGF2R, RGN, RUVBL2, E2F1, CAD, RTL1, ELANE,
GEMIN2, NTRK1, SMAD7, MIR148A, MIR31, MIR497, PRDX1, CKS1BP7, MBD2, BIN1, AREG, CCNA2, CLEC7A, TMED7, MIR338, SOCS3, KLF6, DLC1, PKLR, GPT, AICDA, URGCP, MIR17HG, FGFR4, LAMA4,
BHMT, GTF2H3, FGFR1, FZD7, MIR675, SPARC, APBA1, ATG5, IGF2, STAT3, IGF2BP1, DKK1, MRC1, FOS, MED23, MYC, PEDS1, MIR205, PEG10, DBH-AS1, IGF1R, ALB, DCTN4, HPGDS, MAT2A,
SEMA6A, RING1, CDK5RAP3, MIR129-2, HSPA4, E2F5, GSTK1, PEDS1-UBE2V1, SKP2, WNT1, NFKBIA, THY1, DNMT1, TNF, TERF2, ING2, ATP6AP1, SULF1, SQSTM1, IGF2BP2, IFI27, ZNF398, MTA1, MAP3K2, HSPH1,
PTPRO, CASP3, NR4A1, SLC25A13, S100A8, AKAP12, DNMT3B, SLC5A5, ZHX2, SPP1, TGM2, EDN1, AK6, GLUL, RASGRP3, MIR122, MIR429, IL1RN, SPEN, RIPK4, MIR182, SERPINE1, NDRG1, MEN1, SETD1A,
XPO1, DUSP1, AXIN1, GFER, ETS2, CTNNB1, YAP1, DYNLL1, MTOR, DCLK1, ZNRD2, TNFSF10, AKR1B1, GPX2, PNO1, NME2, ALDH2, PTGES, MIR216A, IFNL3, TLE1, RICTOR, BCAR1, SMAD2, SLCO6A1,
HNF4A, MIR155, TMED7-TICAM2, PIK3CG, TGFB1, CSE1L, PEBP1, MCL1, ACP5, PPARG, PIK3CD, ACOX1, OGG1, PAH, TAFAZZIN, CDKN1B, NUP98, LTBR, BAX, GNMT, ETHE1, STK11, HINT1, CCND1, LEP,
CHD1L, PKM, SULF2, SALL4, NHERF2, CIRBP, SIRT1, IL1B, RUNX3, PIK3CB, PRP4K, FLT4, ACSL4, IFNB1, ERCC2, CCND2, PROM1, PRKDC, WIF1, UCA1, DELEC1, IGF1, PGAM1, CASP8, SAT2,
GAS2, TP63, CDKN3, WNT11, SUV39H1, RPS6KA1, CDH1, BTG1, DCTN6, TSG101, TINF2, PTPA, ARHGAP24, NR0B2, CBLL2, CYP1A1, CCL4, PIN1, MAPK8, SIRT7, LIN9, MIR214, PTGR1, MIR519D, NRAS,
MDM2, PTPN13, HDAC1, KCNQ1OT1, DLGAP5, NME1-NME2, CTNND1, BLCAP, KHDRBS1, FGF19, FST, G6PD, HIC1, MYBL2, NOTCH2, PRKN, DOK1, LGMN, SLC22A3, RBMS3, RREB1, PLK1, CDKN2A, METTL13, PTGS2,
IL6, EGFR, MVP, MAT1A, HCFC1, EIF2AK2, PAX5, TBPL1, SOD3, HYCC1, CBX5, HTATIP2, SFRP1, TICAM2, TFRC, GJB1, SETD2, EPHX1, PRKCA, LRP6, ANXA6, NXT1, TFCP2, APC, PLK4,
MIR132, ARHGAP1, TJP1, TXNIP, HDGF, TERT, AHR, MIR18A, CCL16, MIR100, TNFRSF12A, ZNF253, PLAU, MAPK1, GABPA, GTF2H5, S100A9, FN1, TCL1B, FGFR3, TSPYL2, CDKN1A, CYP2E1, IGFBP7, MUL1,
GSTP1, RAB18, GTF2H2, ZEB2, PSME3, SPHK1, DLEC1, ILK, FOSB, SNCG, ADARB1, AKT1, MRPL28, DNMT3A, EED, MGMT, TP53, WNT3, MTDH, TMEM132A, POU5F1P4, GJA1, CKS1B, MBD4, HOTAIR,
IKBKG, HRAS, LIN28B, MAP2K1, TP73, CIB1, UGT1A7, NOTCH1, TPM3, HPGD, HGF, CDH13, SCAF11, DIO3, E2F8, NUP62, HPN, PPP2CA, PIM3, HCFC2, HSPA5, TTPA, LIN28A, HDAC4, CADM1,
MUC1, HOTTIP, FSD1, LECT2, ENTREP3, NFKB1, ATAD5, ARMC10, JUN, EIF1, TIPRL, PTPN11, MAP3K7, RAF1, CDKN2C, UBE2V1, GLI3, OIT3, PSMD9, AFP, ABCB4, CEACAM1, TGFA, ARG1, ATF6,
PDLIM5, ZMYM2, CUL7, IGFBP1, HES1, ITK, NAT2, TERF1, SPRY2, DKK4, G6PC1, ZNF569, ZNF629, ENO1, MT-CO2, MET, PRDX2, NR1I3, FASN, NLRP3, MIR34A, IL1A, LCN2, RASSF10, DIRAS3,
SMARCA4, MIR602, MIR221, JUND, CUL4A, CDKN2B, CCNDBP1, SND1, EZH2, YY1AP1, AGT, POU5F1, RPS6KA3, NR1I2, CYP1A2, SLC12A9, APEX1, CLU, SUB1, NUCLEOLIN, ESR1, ERCC3, PAK4, SERPINB3, STAM,
BTG2, PTPRD, RASSF1, PSMD10, MIR152, RASSF5, PPP3CA, PYROXD2, SHBG, TPD52, KIF14, ADH5, PDGFRA, HES5, COPS5, RTL10, CEBPA, SERPIND1, APRT, HAO2, CD24, MLIP, MFAP1, AOC1, DCN,
SFRP5, KL, RARA, IGFBP3, DACT1, CCN1, FHL2, CYP3A4, PPP2R1A, DYNLL2, CTSE, DDX3X, STMN1, SIAH1, VEGFA, TSC2, GSTM1, TGFBR2, DLL3, ROS1, MOB1A, NOX4, ZNF436, MSH6, SOX7,
EGF, CCNG1, NR1H4, CDK2, SIRT6, RASA1, SRF, CYP2B6, ZNF763, GRN, PIM1, WFDC1, XBP1, PTBP1, SOAT1, JUNB, PNPLA3, E2F2, YY1, FUT8, MIR657, SPPL3, MIR195, ZNF689, GTF2H1,
TCL1A
